Organism: Mus musculus
Source: miEAA, miRBase Seed family mature

microRNAs (1):
mmu-miR-22-5p

microRNA set: GUUCUUC
